Gene list: Renal Tubule Atrophy MP:0011346
Species: Mus musculus
Database: Enrichr library MGI Mammalian Phenotype Level 4 2024
Set type: genes associated with a phenotype
Resource: http://www.informatics.jax.org/

Genes (29):
Slc4a4, Cd2ap, Ptgs2, Aprt, Lgmn, Ace, Magi2, Hspa5, Mocos, Slc2a9, Fan1, Cd1d1, Grhpr, Aga, Col4a5, Agt, Glis2, Pdss2, G6pc1, Rrm2b, REN, Dcn, Tmem218, Dkc1, Col4a4,
THUMPD3-AS1, Col4a3, Uox, Mitf
